Phenotype: Unilateral renal agenesis
Species: Homo sapiens
Database: Human Phenotype Ontology gene annotations
Description: A unilateral form of agenesis of the kidney.
Identifier: HP:0000122
Synonyms: Absent kidney on one side; Missing one kidney; Single kidney; Unilateral kidney agenesis
Parent terms: is a Renal agenesis

Genes with this phenotype in their diseases (108):
- ASXL2 (ASXL transcriptional regulator 2): Shashi-Pena syndrome (OMIM:617190, 1/6)
- SIX1 (SIX homeobox 1): branchiootorenal syndrome 1 (OMIM:113650, 2/13)
- CDC42 (cell division cycle 42): Takenouchi-Kosaki syndrome (OMIM:616737); Takenouchi-Kosaki syndrome (ORPHA:487796, occasional)
- IDH1 (isocitrate dehydrogenase (NADP(+)) 1): Metaphyseal chondromatosis with D-2-hydroxyglutaric aciduria (ORPHA:99646, occasional)
- SASS6 (SAS-6 centriolar assembly protein): Autosomal recessive primary microcephaly (ORPHA:2512, frequent)
- TRAPPC10 (trafficking protein particle complex subunit 10): Autosomal recessive primary microcephaly (ORPHA:2512, frequent)
- PDCD6IP (programmed cell death 6 interacting protein): Autosomal recessive primary microcephaly (ORPHA:2512, frequent)
- SIX5 (SIX homeobox 5): branchiootorenal syndrome 2 (OMIM:610896, 1/4)
- PHC1 (polyhomeotic homolog 1): Autosomal recessive primary microcephaly (ORPHA:2512, frequent)
- FREM2 (FRAS1 related extracellular matrix 2): Fraser syndrome 2 (OMIM:617666, 1/4)
- TRPV6 (transient receptor potential cation channel subfamily V member 6): hyperparathyroidism, transient neonatal (OMIM:618188, 1/6)
- WDR83OS (WD repeat domain 83 opposite strand): neurodevelopmental disorder with variable familial hypercholanemia (OMIM:621016, 1/8)
- XRCC4 (X-ray repair cross complementing 4): short stature, microcephaly, and endocrine dysfunction (OMIM:616541, 1/5)
- NADSYN1 (NAD synthetase 1): vertebral, cardiac, renal, and limb defects syndrome 3 (OMIM:618845, 1/5)
- EYA1 (EYA transcriptional coactivator and phosphatase 1): branchiootorenal syndrome 1 (OMIM:113650, 2/13)
- SON (SON DNA and RNA binding protein): ZTTK syndrome (OMIM:617140, 1/7); ZTTK syndrome (ORPHA:500150, occasional)
- THOC6 (THO complex subunit 6): THOC6-related developmental delay-microcephaly-facial dysmorphism syndrome (ORPHA:363444, occasional); THOC6-related developmental delay-microcephaly-facial dysmorphism syndrome (OMIM:613680, 1/4)
- NR6A1 (nuclear receptor subfamily 6 group A member 1): oculovertebral syndrome (OMIM:621277, 2/7)
- RCC1 (regulator of chromosome condensation 1): infection-induced acute-onset axonal neuropathy (OMIM:621333, 21/21)
- KNSTRN (kinetochore localized astrin (SPAG5) binding protein): Combined immunodeficiency with facio-oculo-skeletal anomalies (ORPHA:221139, frequent)
- TBX1 (T-box transcription factor 1): DiGeorge syndrome (OMIM:188400, 5/78)
- KIF14 (kinesin family member 14): Autosomal recessive primary microcephaly (ORPHA:2512, frequent)
- TAF13 (TATA-box binding protein associated factor 13): Autosomal recessive primary microcephaly (ORPHA:2512, frequent)
- WNT4 (Wnt family member 4): mullerian aplasia and hyperandrogenism (OMIM:158330, 1/1)
- PRKAR1A (protein kinase cAMP-dependent type I regulatory subunit alpha): Acrodysostosis 1 with or without hormone resistance (OMIM:101800, 1/3)
- PPP2R3C (protein phosphatase 2 regulatory subunit B''gamma): gonadal dysgenesis, dysmorphic facies, retinal dystrophy, and myopathy (OMIM:618419, 2/4)
- KCTD1 (potassium channel tetramerization domain containing 1): scalp-ear-nipple syndrome (OMIM:181270, 1/15)
- NCAPD3 (non-SMC condensin II complex subunit D3): Autosomal recessive primary microcephaly (ORPHA:2512, frequent)
- WARS1 (tryptophanyl-tRNA synthetase 1): Autosomal recessive primary microcephaly (ORPHA:2512, frequent)
- LMBRD1 (LMBR1 domain containing 1): Methylmalonic acidemia with homocystinuria type cblF (ORPHA:79284, occasional)
- ATN1 (atrophin 1): congenital hypotonia, epilepsy, developmental delay, and digital anomalies (OMIM:618494, 1/8)
- CIT (citron rho-interacting serine/threonine kinase): Autosomal recessive primary microcephaly (ORPHA:2512, frequent)
- RAP1B (RAP1B, member of RAS oncogene family): thrombocytopenia 11 with multiple congenital anomalies and dysmorphic facies (OMIM:620654, 1/2)
- DHCR7 (7-dehydrocholesterol reductase): Smith-Lemli-Opitz syndrome (OMIM:270400)
- TMEM67 (transmembrane protein 67): COACH syndrome 1 (OMIM:216360, 1/12)
- PROKR2 (prokineticin receptor 2): hypogonadotropic hypogonadism 3 with or without anosmia (OMIM:244200)
- PPFIBP1 (PPFIB scaffold protein 1): neurodevelopmental disorder with seizures, microcephaly, and brain abnormalities (OMIM:620024, 1/3)
- CRELD1 (CRELD disulfide isomerase 1): Jeffries-Lakhani neurodevelopmental syndrome (OMIM:620771, 1/18)
- TRAPPC14 (trafficking protein particle complex subunit 14): Autosomal recessive primary microcephaly (ORPHA:2512, frequent)
- RPL26 (ribosomal protein L26): Diamond-Blackfan anemia 11 (OMIM:614900, 1/1)
- GATA3 (GATA binding protein 3): Hypoparathyroidism-sensorineural deafness-renal disease syndrome (ORPHA:2237, frequent)
- HS2ST1 (heparan sulfate 2-O-sulfotransferase 1): neurofacioskeletal syndrome with or without renal agenesis (OMIM:619194, 2/4)
- KNL1 (kinetochore scaffold 1): Autosomal recessive primary microcephaly (ORPHA:2512, frequent)
- ROBO1 (roundabout guidance receptor 1): neurooculorenal syndrome (OMIM:620305, 4/8)
- MBTPS2 (membrane bound transcription factor peptidase, site 2): IFAP syndrome 1, with or without BRESHECK syndrome (OMIM:308205, 1/13)
- WDR62 (WD repeat domain 62): Autosomal recessive primary microcephaly (ORPHA:2512, frequent)
- SARS1 (seryl-tRNA synthetase 1): Autosomal recessive primary microcephaly (ORPHA:2512, frequent)
- NSDHL (NAD(P) dependent 3-beta-hydroxysteroid dehydrogenase NSDHL): CHILD syndrome (OMIM:308050, 1/1)
- CDK6 (cyclin dependent kinase 6): Autosomal recessive primary microcephaly (ORPHA:2512, frequent)
- WBP11 (WW domain binding protein 11): vertebral, cardiac, tracheoesophageal, renal, and limb defects (OMIM:619227, 1/9)
- CFTR (CF transmembrane conductance regulator): Congenital bilateral absence of vas deferens (ORPHA:48, frequent)
- RTTN (rotatin): Microcephalic cortical malformations-short stature due to RTTN deficiency (ORPHA:468631, occasional)
- PSKH1 (protein serine kinase H1): cholestasis, progressive familial intrahepatic, 13 (OMIM:620962, 3/5)
- COG6 (component of oligomeric golgi complex 6): COG6-congenital disorder of glycosylation (OMIM:614576, 1/6)
- ANKLE2 (ankyrin repeat and LEM domain containing 2): Autosomal recessive primary microcephaly (ORPHA:2512, frequent)
- GLI3 (GLI family zinc finger 3): Pallister-Hall syndrome (ORPHA:672, occasional)
- STS (steroid sulfatase): Syndromic recessive X-linked ichthyosis (ORPHA:281090, occasional)
- ALKBH8 (alkB homolog 8, tRNA methyltransferase): intellectual developmental disorder, autosomal recessive 71 (OMIM:618504, 1/7)
- DYRK1A (dual specificity tyrosine phosphorylation regulated kinase 1A): DYRK1A-related intellectual disability syndrome due to 21q22.13q22.2 microdeletion (ORPHA:268261, occasional); Intellectual disability syndrome due to a DYRK1A point mutation (ORPHA:464311, very rare)
- PIK3CD (phosphatidylinositol-4,5-bisphosphate 3-kinase catalytic subunit delta): Combined immunodeficiency with facio-oculo-skeletal anomalies (ORPHA:221139, frequent)
- MFSD2A (MFSD2 lysolipid transporter A, lysophospholipid): Autosomal recessive primary microcephaly (ORPHA:2512, frequent)
- NUP37 (nucleoporin 37): Autosomal recessive primary microcephaly (ORPHA:2512, frequent)
- PUF60 (poly(U) binding splicing factor 60): 8q24.3 microdeletion syndrome (ORPHA:508488, occasional)
- KYNU (kynureninase): vertebral, cardiac, renal, and limb defects syndrome 2 (OMIM:617661, 1/2)
- SF3B4 (splicing factor 3b subunit 4): Nager acrofacial dysostosis (OMIM:154400); Nager syndrome (ORPHA:245, occasional)
- ANOS1 (anosmin 1): hypogonadotropic hypogonadism 1 with or without anosmia (OMIM:308700)
- FAAP100 (FA core complex associated protein 100): Fanconi anemia complementation group X (OMIM:621258, 3/4)
- FBLN5 (fibulin 5): Autosomal dominant cutis laxa (ORPHA:90348, very rare)
- STIL (STIL centriolar assembly protein): Autosomal recessive primary microcephaly (ORPHA:2512, frequent)
- TMCO1 (transmembrane and coiled-coil domains 1): craniofacial dysmorphism, skeletal anomalies, and impaired intellectual development 1 (OMIM:213980, 2/11)
- H4C9 (H4 clustered histone 9): Tessadori-Van Haaften neurodevelopmental syndrome 4 (OMIM:619951, 1/3)
- COPB2 (coat protein complex I subunit beta 2): Autosomal recessive primary microcephaly (ORPHA:2512, frequent)
- POR (cytochrome p450 oxidoreductase): Congenital adrenal hyperplasia due to cytochrome P450 oxidoreductase deficiency (ORPHA:95699, very rare)
- GNB2 (G protein subunit beta 2): neurodevelopmental disorder with hypotonia and dysmorphic facies (OMIM:619503, 1/12)
- GDF6 (growth differentiation factor 6): Klippel-Feil syndrome 1, autosomal dominant (OMIM:118100, 7/45)
- CDK5RAP2 (CDK5 regulatory subunit associated protein 2): Autosomal recessive primary microcephaly (ORPHA:2512, frequent)
- ERCC6 (ERCC excision repair 6, chromatin remodeling factor): Cockayne syndrome type 3 (ORPHA:90324, very rare)
- MCM7 (minichromosome maintenance complex component 7): Autosomal recessive primary microcephaly (ORPHA:2512, frequent)
- PPP2R1A (protein phosphatase 2 scaffold subunit Aalpha): Houge-Janssens syndrome 2 (OMIM:616362, 1/5); Houge-Janssens syndrome type 2 (ORPHA:457284, occasional)
- TNXB (tenascin XB): Ehlers-Danlos syndrome due to tenascin-X deficiency (OMIM:606408)
- TXNL4A (thioredoxin like 4A): choanal atresia-hearing loss-cardiac defects-craniofacial dysmorphism syndrome (OMIM:608572, 1/14)
- CTU2 (cytosolic thiouridylase subunit 2): microcephaly, facial dysmorphism, renal agenesis, and ambiguous genitalia syndrome (OMIM:618142, 3/3)
- KDM2B (lysine demethylase 2B): neurodevelopmental disorder with congenital cardiac defects and variable renal and ocular abnormalities (OMIM:621474, 5/12)
- CENPE (centromere protein E): Autosomal recessive primary microcephaly (ORPHA:2512, frequent)
- CEP135 (centrosomal protein 135): Autosomal recessive primary microcephaly (ORPHA:2512, frequent)
- FANCL (FA complementation group L): Fanconi anemia complementation group L (OMIM:614083, 2/3)
- ERCC8 (ERCC excision repair 8, CSA ubiquitin ligase complex subunit): Cockayne syndrome type 3 (ORPHA:90324, very rare)
- DSTYK (dual serine/threonine and tyrosine protein kinase): congenital anomalies of kidney and urinary tract 1 (OMIM:610805, 1/12)
- TBXT (T-box transcription factor T): sacral agenesis-abnormal ossification of the vertebral bodies-persistent notochordal canal syndrome (OMIM:615709, 1/3)
- PYCR2 (pyrroline-5-carboxylate reductase 2): Autosomal recessive primary microcephaly (ORPHA:2512, frequent)
- ADGRG2 (adhesion G protein-coupled receptor G2): Congenital bilateral absence of vas deferens (ORPHA:48, frequent)
- MCPH1 (microcephalin 1): Autosomal recessive primary microcephaly (ORPHA:2512, frequent)
- KDM6B (lysine demethylase 6B): neurodevelopmental disorder with coarse facies and mild distal skeletal abnormalities (OMIM:618505, 1/6)
- CACHD1 (cache domain containing 1): Davis-Wells syndrome (OMIM:621566, 1/1)
- FREM1 (FRAS1 related extracellular matrix 1): BNAR syndrome (OMIM:608980, 1/2)
- METTL5 (methyltransferase 5, N6-adenosine): Autosomal recessive primary microcephaly (ORPHA:2512, frequent)
- ASPM (assembly factor for spindle microtubules): Autosomal recessive primary microcephaly (ORPHA:2512, frequent)
- MED16 (mediator complex subunit 16): Guillouet-Gordon syndrome (OMIM:621220, 1/1)
- PALB2 (partner and localizer of BRCA2): Fanconi anemia complementation group N (OMIM:610832, 1/7)
- CEP152 (centrosomal protein 152): Autosomal recessive primary microcephaly (ORPHA:2512, frequent)
- HNF1B (HNF1 homeobox B): renal cysts and diabetes syndrome (OMIM:137920, 1/23)
- PBX1 (PBX homeobox 1): congenital anomalies of kidney and urinary tract syndrome with or without hearing loss, abnormal ears, or developmental delay (OMIM:617641, 1/5)
- SCAF4 (SR-related CTD associated factor 4): Fliedner-Zweier syndrome (OMIM:620511, 1/5)
- PTPN11 (protein tyrosine phosphatase non-receptor type 11): LEOPARD syndrome 1 (OMIM:151100)
- ANKRD17 (ankyrin repeat domain 17): Chopra-Amiel-Gordon syndrome (OMIM:619504, 3/34)
- CPAP (centrosome assembly and centriole elongation protein): Autosomal recessive primary microcephaly (ORPHA:2512, frequent)
- ALDH18A1 (aldehyde dehydrogenase 18 family member A1): cutis laxa, autosomal dominant 3 (OMIM:616603, occasional); Autosomal dominant cutis laxa (ORPHA:90348, very rare)
- ELN (elastin): Autosomal dominant cutis laxa (ORPHA:90348, very rare)

Genes in whose patients this phenotype was looked for and not seen (2):
- KDM6A (lysine demethylase 6A): Kabuki syndrome 1 (OMIM:147920, 0/4)
- KMT2D (lysine methyltransferase 2D): Kabuki syndrome 1 (OMIM:147920, 0/4)
